Gene list: CARBOPLATIN
Species: Homo sapiens
Database: Harmonizome dataset DGIdb Drug Targets 2026
Description: A platinum coordination entity with cis square-planar geometry in which platinum(II) is coordinated to two ammonia ligands and a bidentate cyclobutane-1,1-dicarboxylate ligand. (Chemical Entities of Biological Interest Ontology, CHEBI_31355)
Link: https://dgidb.org/results?searchType=drug&searchTerms=CARBOPLATIN
Set type: drug
Association: protein-drug associations by data aggregation and curation
Measurement: association by data aggregation

Genes (86):
- SLC31A1 (solute carrier family 31 member 1)
- MAD1L1 (mitotic arrest deficient 1 like 1)
- TIGD1 (tigger transposable element derived 1)
- C6orf15 (chromosome 6 open reading frame 15)
- DDX53 (DEAD-box helicase 53)
- DSCAM (DS cell adhesion molecule)
- ATAT1 (alpha tubulin acetyltransferase 1)
- XYLT2 (xylosyltransferase 2)
- LIG3 (DNA ligase 3)
- EIF4E2 (eukaryotic translation initiation factor 4E family member 2)
- PPP1R18 (protein phosphatase 1 regulatory subunit 18)
- MUCL3 (mucin like 3)
- CDSN (corneodesmosin)
- DOCK8 (dedicator of cytokinesis 8)
- OR4D6 (olfactory receptor family 4 subfamily D member 6)
- TRIM5 (tripartite motif containing 5)
- MSH5 (mutS homolog 5)
- ETS2 (ETS proto-oncogene 2, transcription factor)
- GPX5 (glutathione peroxidase 5)
- RNF8 (ring finger protein 8)
- PRRC2A (proline rich coiled-coil 2A)
- SERPINA5 (serpin family A member 5)
- EMSY (EMSY transcriptional repressor, BRCA2 interacting)
- ATP7B (ATPase copper transporting beta)
- PSORS1C1 (psoriasis susceptibility 1 candidate 1)
- ACSS2 (acyl-CoA synthetase short chain family member 2)
- NRG3 (neuregulin 3)
- GCLC (glutamate-cysteine ligase catalytic subunit)
- ERCC2 (ERCC excision repair 2, TFIIH core complex helicase subunit)
- ATP7A (ATPase copper transporting alpha)
- ALDH3A1 (aldehyde dehydrogenase 3 family member A1)
- ASS1 (argininosuccinate synthase 1)
- MAP3K1 (mitogen-activated protein kinase kinase kinase 1)
- MLH1 (mutL homolog 1)
- FNTB (farnesyltransferase, CAAX box, subunit beta)
- MSH6 (mutS homolog 6)
- ERCC1 (ERCC excision repair 1, endonuclease non-catalytic subunit)
- METTL3 (methyltransferase 3, N6-adenosine-methyltransferase complex catalytic subunit)
- TP73 (tumor protein p73)
- MTHFR (methylenetetrahydrofolate reductase)
- NF2 (NF2, moesin-ezrin-radixin like (MERLIN) tumor suppressor)
- SLCO1B3 (solute carrier organic anion transporter family member 1B3)
- DPYD (dihydropyrimidine dehydrogenase)
- XRCC1 (X-ray repair cross complementing 1)
- GSTP1 (glutathione S-transferase pi 1)
- BRCA2 (BRCA2 DNA repair associated)
- RRM1 (ribonucleotide reductase catalytic subunit M1)
- SLC19A1 (solute carrier family 19 member 1)
- HLA-C (major histocompatibility complex, class I, C)
- GSR (glutathione-disulfide reductase)
- SERPINC1 (serpin family C member 1)
- CDKN2A (cyclin dependent kinase inhibitor 2A)
- CDKN1A (cyclin dependent kinase inhibitor 1A)
- CD274 (CD274 molecule)
- NRG1 (neuregulin 1)
- PTEN (phosphatase and tensin homolog)
- RAF1 (Raf-1 proto-oncogene, serine/threonine kinase)
- UGT1A1 (UDP glucuronosyltransferase family 1 member A1)
- ROS1 (ROS proto-oncogene 1, receptor tyrosine kinase)
- VEGFA (vascular endothelial growth factor A)
- ERBB3 (erb-b2 receptor tyrosine kinase 3)
- NR1I2 (nuclear receptor subfamily 1 group I member 2)
- CYP3A5 (cytochrome P450 family 3 subfamily A member 5)
- BRCA1 (BRCA1 DNA repair associated)
- BIRC5 (baculoviral IAP repeat containing 5)
- HLA-DRB1 (major histocompatibility complex, class II, DR beta 1)
- ABCG2 (ATP binding cassette subfamily G member 2 (JR blood group))
- PIK3CA (phosphatidylinositol-4,5-bisphosphate 3-kinase catalytic subunit alpha)
- KRAS (KRas proto-oncogene, GTPase)
- HRAS (HRas proto-oncogene, GTPase)
- SCN10A (sodium voltage-gated channel alpha subunit 10)
- FGFR1 (fibroblast growth factor receptor 1)
- ERBB2 (erb-b2 receptor tyrosine kinase 2)
- TNF (tumor necrosis factor)
- TP53 (tumor protein p53)
- CDK2 (cyclin dependent kinase 2)
- NRAS (NRAS proto-oncogene, GTPase)
- EGFR (epidermal growth factor receptor)
- BCL2 (BCL2 apoptosis regulator)
- ABCB1 (ATP binding cassette subfamily B member 1)
- APEX1 (apurinic/apyrimidinic endodeoxyribonuclease 1)
- ALDH1A1 (aldehyde dehydrogenase 1 family member A1)
- USP1 (ubiquitin specific peptidase 1)
- POLK (DNA polymerase kappa)
- HSD17B10 (hydroxysteroid 17-beta dehydrogenase 10)
- MAPT (microtubule associated protein tau)
